Organism: Homo sapiens
Source: Harmonizome dataset DisGeNET Gene-Disease Associations
Set type: disease
Association: gene-disease associations curated from genetic association studies
Measurement: genetic association by data aggregation from genome-wide association and other genetic association studies

Genes (28):
- ACE (angiotensin I converting enzyme)
- ANPEP (alanyl aminopeptidase, membrane)
- ATAD1 (ATPase family AAA domain containing 1)
- CHIT1 (chitinase 1)
- CRP (C-reactive protein)
- CXCL8 (C-X-C motif chemokine ligand 8)
- DMBT1 (deleted in malignant brain tumors 1)
- IFNG (interferon gamma)
- IFNGR1 (interferon gamma receptor 1)
- IFNL3 (interferon lambda 3)
- IL18 (interleukin 18)
- IL2 (interleukin 2)
- IL4 (interleukin 4)
- IL6 (interleukin 6)
- LMLN (leishmanolysin like peptidase)
- MBL2 (mannose binding lectin 2)
- MMP9 (matrix metallopeptidase 9)
- MSMB (microseminoprotein beta)
- MST1 (macrophage stimulating 1)
- NAAA (N-acylethanolamine acid amidase)
- PAEP (progestagen associated endometrial protein)
- PRSS57 (serine protease 57)
- PTEN (phosphatase and tensin homolog)
- S100A8 (S100 calcium binding protein A8)
- TLR4 (toll like receptor 4)
- TMPRSS13 (transmembrane serine protease 13)
- TNF (tumor necrosis factor)
- TSLP (thymic stromal lymphopoietin)

Set: Infection In Children
Link: https://www.disgenet.org/browser/0/1/0/C3826128
